cellular response to glial cell derived neurotrophic factor
Rattus norvegicus, Gene Ontology annotations

Any process that results in a change in state or activity of a cell (in terms of movement, secretion, enzyme production, gene expression, etc.) as a result of a glial cell derived neurotrophic factor stimulus.

Identifier: GO:1990792
Synonyms: cellular response to astrocyte-derived trophic factor; cellular response to ATF; cellular response to GDNF
Parent terms: is a cellular response to growth factor stimulus; is a response to glial cell derived neurotrophic factor
Aspect: biological process
Evidence codes: IDA direct assay; IEP expression pattern

Genes annotated directly (3):
- Hoxc4 (homeo box C4): involved in, IEP PMID:19339709
- Pitx3 (paired-like homeodomain 3): involved in, IEP PMID:21865882
- Rap1gap (Rap1 GTPase-activating protein): involved in, IDA PMID:20877310
